Compound: CHLOROGENIC ACID
Species: Homo sapiens
Database: DSigDB
Evidence: text mining of abstracts

Genes named with it (36):
- IL4 (interleukin 4): PMID 23219790, 22016950, 20637839, 20134255, 24012531
- GINS1 (GINS complex subunit 1): PMID 21434437, 21434437, 20064576, 21361295, 21617225, 21870829
- TYR (tyrosinase): PMID 22416853, 22022166, 23561204, 22370948, 23303212, 24920233
- XDH (xanthine dehydrogenase): PMID 25029106, 23330610, 20521992, 20140800, 21394078, 22783067
- CYCS (cytochrome c, somatic): PMID 22885765, 25014533, 20832390, 21617225, 24012531
- PTPN1 (protein tyrosine phosphatase non-receptor type 1): PMID 20444318, 20444318, 22747429, 22747429, 24548753, 24548753
- IRF6 (interferon regulatory factor 6): PMID 23336518, 20227691, 20597478, 24457123, 22524841, 24127072
- AATF (apoptosis antagonizing transcription factor): PMID 23184188, 24085630, 24920233, 24920233, 20469636, 23442660
- MTOR (mechanistic target of rapamycin kinase): PMID 20629859, 23976949, 23442632, 20230870, 23194511, 22408451
- ACHE (acetylcholinesterase (Yt blood group)): PMID 20854806, 23023693, 24117094, 21186982, 23184188, 24920233
- LCN1 (lipocalin 1): PMID 23724691, 22923952, 20681301, 21049617, 20681303
- CBL (Cbl proto-oncogene): PMID 20064576, 24548753, 24582681, 23603006, 21870829
- DECR1 (2,4-dienoyl-CoA reductase 1): PMID 22353630, 23303212, 24414309, 22128221, 23473868, 21052977
- LDHA (lactate dehydrogenase A): PMID 24761676, 22291761, 24117094, 21036574, 21463672, 24582681
- IL6 (interleukin 6): PMID 23336518, 24566310, 24457123, 23392856, 21463672, 22245632
- BCL2 (BCL2 apoptosis regulator): PMID 21749866, 22353630, 22170094, 24753819, 21617225, 24012531
- TLR4 (toll like receptor 4): PMID 20405164, 24457123, 22209001, 23483217, 23483217, 23146752
- BBS9 (Bardet-Biedl syndrome 9): PMID 21598547, 23724677, 22715732, 22779181, 22734406, 24004636
- GYPE (glycophorin E (MNS blood group)): PMID 22958586, 21888954, 21888954, 21888954, 21888954
- G6PC1 (glucose-6-phosphatase catalytic subunit 1): PMID 20486934, 21718611, 21718611, 20420891, 23416115, 24126061
- NFKB1 (nuclear factor kappa B subunit 1): PMID 20405164, 22816301, 19937041, 20026373, 20134255
- GPX1 (glutathione peroxidase 1): PMID 23128853, 20339905, 22131195, 24657314, 23085016
- CGB5 (chorionic gonadotropin subunit beta 5): PMID 21718611, 25024814, 20431089, 24190737, 24583048
- TNF (tumor necrosis factor): PMID 23833520, 20405164, 20620227, 24269819, 23128853, 24985107
- ABCA1 (ATP binding cassette subfamily A member 1): PMID 24380573, 20574921, 22524841, 20599481, 20637839, 24011717
- CASP3 (caspase 3): PMID 22353630, 24753819, 23160680, 24955012, 21617225, 24012531
- INS (insulin): PMID 20444318, 22747429, 20064576, 22227267, 24126061, 23586419
- POLD4 (DNA polymerase delta 4, accessory subunit): PMID 20597478, 22524841, 23985829, 24011717, 22596086, 23750815
- ROS1 (ROS proto-oncogene 1, receptor tyrosine kinase): PMID 20138138, 20597478, 24414309, 24583048, 19937041, 22524841
- RNASEH2A (ribonuclease H2 subunit A): PMID 21317303, 23168580, 24380573, 24380573, 24380573, 20574921
- CYP2C8 (cytochrome P450 family 2 subfamily C member 8): PMID 21749392, 24582681, 21888954, 21888954, 21888954, 21888954
- ISYNA1 (inositol-3-phosphate synthase 1): PMID 20227691, 23392856, 21612369, 20706672, 22209001, 22131195
- MPO (myeloperoxidase): PMID 20522176, 24066581, 24566310, 20227691, 21491911, 23473868
- ALB (albumin): PMID 21681428, 24681549, 24887396, 22860567, 23473868
- SLC7A1 (solute carrier family 7 member 1): PMID 23568627, 21946024, 22793503, 22370948, 23128853, 20339905
- NOC2L (NOC2 like nucleolar associated transcriptional repressor): PMID 22365116, 22264844, 20384124, 23089462, 20457503, 21238720
